Relations of Homo sapiens SHPK in curated interaction databases, through Pathway Commons

SHPK interacts with ARFGAP3 (BioGRID) [PMID 26186194]; BTBD9 (BioGRID) [PMID 33961781]; C10orf55 (BioGRID) [PMID 26186194]; C10orf88 (BioGRID) [PMID 33961781]; DDX39A (BioGRID) [PMID 32393512]; EID2B (BioGRID) [PMID 26186194]; FAM219A (BioGRID) [PMID 26186194, 33961781]; GATD1 (IntAct/BioGRID) [PMID 28514442, 33961781]; HYCC1 (IntAct/BioGRID) [PMID 28514442, 33961781]; LINC01587 (BioGRID) [PMID 28514442, 33961781]; LRP4 (BioGRID) [PMID 33961781]; LRRC8E (BioGRID) [PMID 33961781]; MAX (BIND) [PMID 12808131]; MCOLN2 (BioGRID) [PMID 33961781]; MDM2 (BioGRID) [PMID 21988832]; MYC (BIND) [PMID 12808131]; NFATC1 (BioGRID) [PMID 33961781]; NR2F2 (IntAct/BioGRID) [PMID 28514442, 33961781]; PRKN (BioGRID) [PMID 35256949]; PSMF1 (BioGRID) [PMID 33961781]; RAB6B (BioGRID) [PMID 33961781]; TAF1 (BIND) [PMID 12808131]; TCF25 (IntAct/BioGRID) [PMID 28514442, 33961781]; THYN1 (IntAct/BioGRID) [PMID 28514442, 33961781]; TIPARP (BioGRID) [PMID 35439318].
SHPK interacts with TRAF3 (IntAct/BioGRID) [PMID 28514442, 33961781]; TRIM25 (BioGRID) [PMID 29117863]; TRIM67 (BioGRID) [PMID 36215168].